# gated channel activity

Organism: Homo sapiens
Source: Gene Ontology annotations
Aspect: molecular function
Further genes annotated only to more specific terms: 310
Evidence codes: IEA electronic annotation

Enables the transmembrane transfer of a solute by a channel that opens in response to a specific stimulus.

Genes annotated directly: enables, IEA (5):
KCNC1, KCNC2, KCNC3, KCNC4, TRPA1

Identifier: GO:0022836
Parent terms: is a channel activity
Child terms with annotated genes: mechanosensitive monoatomic ion channel activity (17); voltage-gated channel activity (176); ligand-gated channel activity (187); temperature-gated ion channel activity (3); osmolarity-sensing monoatomic cation channel activity (6)
